# spermine transport

Organism: Schizosaccharomyces pombe
Source: Gene Ontology annotations
Aspect: biological process
Evidence codes: IBA biological aspect of ancestor

The directed movement of spermine, N,N-bis(3-aminopropyl)-1,4-diaminobutane, a polyamine formed by the transfer of a propylamine group from decarboxylated S-adenosylmethionine to spermidine, into, out of or within a cell, or between cells, by means of some agent such as a transporter or pore.

Genes annotated directly (1):
- SPOM_SPBC409.08 (spermine family transporter): involved in, IBA

Identifier: GO:0000296
Parent terms: is a polyamine transport
Child terms with annotated genes: spermine transmembrane transport (1)
